SG_2 iModulon
Staphylococcus aureus USA300, iModulonDB, dataset staph_precise165

Function: Single gene
Category: single_gene
Method: independent component analysis of an RNA expression compendium
Expression variance explained: 0.09%

Member genes:
- USA300HOU_RS07805: hypothetical protein
- USA300HOU_RS07860: PVL family protein
- USA300HOU_RS09800: hypothetical protein
- USA300HOU_RS10310: hypothetical protein
- USA300HOU_RS10700: transcriptional activator RinB
- USA300HOU_RS13275: hypothetical protein
- USA300HOU_RS14165: hypothetical protein
